GO term: acetyl-CoA carboxylase activity
Species: Sus scrofa
Database: Gene Ontology annotations
Description: Catalysis of the reaction: ATP + acetyl-CoA + HCO3- = ADP + phosphate + malonyl-CoA.
Identifier: GO:0003989
Parent terms: is a CoA carboxylase activity
Aspect: molecular function
Evidence codes: IBA biological aspect of ancestor; IEA electronic annotation

Genes annotated directly (2):
- ACACA (acetyl-CoA carboxylase alpha): enables, IEA; IBA
- ACACB (acetyl-CoA carboxylase beta): enables, IEA; IBA
